# KDM5B (lysine demethylase 5B) (part 7 of 8)

Organism: Homo sapiens
Source: GTRD 20.06
Method: at least one ChIP-seq meta-cluster of the factor in the promoter, -1000 to +100 bp from the transcription start site

Bound genes, continued:
PRKCH, PRKCI, PRKCQ, PRKCQ-AS1, PRKCSH, PRKCZ, PRKCZ-DT, PRKD1, PRKD2, PRKD3, PRKD3-DT, PRKDC, PRKG1-AS1, PRKN, PRKRA, PRKRIP1, PRKX, PRLHR, PRLR, PRMT1, PRMT2, PRMT2IP, PRMT3, PRMT5, PRMT5-DT,
PRMT6, PRMT7, PRMT9, PRNP, PRO1804, PROCA1, PROCR, PRODHLP, PROKR1, PROM1, PROM2, PRORP, PRORSD1P, PROS1, PROSER1, PROSER2, PROSER2-AS1, PROSER3, PROX1, PROX1-AS1, PROZ, PRP4K, PRPF18, PRPF19, PRPF3,
PRPF31, PRPF38A, PRPF38B, PRPF39, PRPF39-DT, PRPF4, PRPF40A, PRPF40B, PRPF6, PRPF8, PRPH, PRPS1, PRPS2, PRPSAP1, PRPSAP2, PRR11, PRR12, PRR13, PRR14, PRR14L, PRR15, PRR15L, PRR16, PRR18, PRR25,
PRR27, PRR29, PRR29-AS1, PRR3, PRR36, PRR4, PRR5, PRR5-ARHGAP8, PRR5L, PRR7, PRRC1, PRRC2A, PRRC2B, PRRC2C, PRRG1, PRRG2, PRRG4, PRRT1, PRRT1B, PRRT2, PRRT3, PRRT3-AS1, PRRX2, PRRX2-AS1, PRSS12,
PRSS16, PRSS21, PRSS22, PRSS23, PRSS27, PRSS30P, PRSS33, PRSS35, PRSS36, PRSS41, PRSS48, PRSS51, PRSS56, PRSS8, PRTFDC1, PRTG, PRTN3, PRUNE1, PRUNE2, PRXL2A, PRXL2B, PRXL2C, PSAP, PSAT1, PSCA,
PSD, PSD2-AS1, PSD3, PSD3-AS1, PSD4, PSEN1, PSEN2, PSENEN, PSG11, PSG4, PSG6, PSG8, PSG8-AS1, PSIP1, PSKH1, PSKH2, PSMA1, PSMA2, PSMA2P3, PSMA3, PSMA3-AS1, PSMA4, PSMA5, PSMA6, PSMA7,
PSMB1, PSMB10, PSMB2, PSMB3, PSMB4, PSMB5, PSMB6, PSMB7, PSMB8, PSMB9, PSMC1, PSMC2, PSMC3, PSMC3IP, PSMC4, PSMC5, PSMC6, PSMD1, PSMD10, PSMD11, PSMD12, PSMD12P1, PSMD13, PSMD14, PSMD14-DT,
PSMD2, PSMD3, PSMD4, PSMD5, PSMD6, PSMD7, PSMD7-DT, PSMD8, PSMD9, PSME1, PSME2, PSME2P4, PSME3, PSME3IP1, PSME4, PSMF1, PSMG1, PSMG2, PSMG3, PSMG3-AS1, PSMG4, PSORS1C1, PSORS1C2, PSPC1, PSPH,
PSPN, PSRC1, PSTK, PSTPIP1, PSTPIP2, PTAR1, PTBP1, PTBP2, PTBP3, PTCD1, PTCD2, PTCD3, PTCH1, PTCH2, PTCHD1, PTCHD4, PTDSS1, PTDSS2, PTEN, PTENP1, PTER, PTF1A, PTGDR2, PTGDS, PTGER1,
PTGER2, PTGER3, PTGER4, PTGES, PTGES2, PTGES2-DT, PTGES3, PTGES3L, PTGES3L-AARSD1, PTGFR, PTGFRN, PTGIR, PTGIS, PTGR1, PTGR2, PTGR3, PTGS1, PTGS2, PTH1R, PTHLH, PTK2, PTK2B, PTK6, PTK7, PTMA,
PTMS, PTOV1, PTOV1-AS1, PTP4A1, PTP4A2, PTP4A3, PTPA, PTPDC1, PTPMT1, PTPN1, PTPN11, PTPN12, PTPN13, PTPN14, PTPN18, PTPN2, PTPN20, PTPN21, PTPN22, PTPN23, PTPN23-DT, PTPN3, PTPN4, PTPN6, PTPN7,
PTPN9, PTPRA, PTPRB, PTPRCAP, PTPRD, PTPRD-AS1, PTPRD-DT, PTPRE, PTPRF, PTPRG, PTPRG-AS1, PTPRH, PTPRJ, PTPRK, PTPRN, PTPRN2, PTPRR, PTPRS, PTPRU, PTPRZ1, PTRH1, PTRH2, PTRHD1, PTS, PTTG1,
PTTG1IP, PTX3, PUDP, PUF60, PUM1, PUM2, PUM3, PURA, PURB, PURG, PUS1, PUS10, PUS3, PUS7, PUS7L, PUSL1, PVR, PVRIG, PVT1, PWP1, PWP2, PWWP2A, PWWP2B, PWWP3A, PXDC1,
PXDN, PXDNL, PXK, PXMP2, PXMP4, PXN, PXN-AS1, PXT1, PXYLP1, PYCARD, PYCARD-AS1, PYCR1, PYCR2, PYCR3, PYGB, PYGL, PYGM, PYGO1, PYGO2, PYM1, PYROXD1, PYROXD2, PYURF, PYY, PYY2,
QARS1, QDPR, QKI, QNG1, QPCTL, QPRT, QRFP, QRFPR, QRICH1, QRSL1, QSER1, QSOX1, QSOX2, QTGAL, QTMAN, QTRT1, QTRT2, R3HCC1, R3HCC1L, R3HDM1, R3HDM2, R3HDM2-DT, R3HDM4, RAB10, RAB11A,
RAB11B, RAB11B-AS1, RAB11FIP1, RAB11FIP2, RAB11FIP3, RAB11FIP4, RAB11FIP5, RAB12, RAB13, RAB14, RAB15, RAB17, RAB17-DT, RAB18, RAB19, RAB1A, RAB1B, RAB20, RAB21, RAB22A, RAB23, RAB24, RAB25, RAB26, RAB27A,
RAB27B, RAB28, RAB29, RAB2A, RAB2B, RAB30, RAB30-DT, RAB31, RAB32, RAB33B, RAB33B-AS1, RAB34, RAB35, RAB35-AS1, RAB36, RAB37, RAB38, RAB39A, RAB3A, RAB3C, RAB3D, RAB3GAP1, RAB3GAP2, RAB3IL1, RAB3IP,
RAB3IP-DT, RAB40A, RAB40B, RAB40C, RAB42, RAB4A, RAB4A-AS1, RAB4B, RAB5A, RAB5B, RAB5C, RAB5IF, RAB6A, RAB6B, RAB6C, RAB7A, RAB7B, RAB8A, RAB8B, RAB9A, RAB9B, RABAC1, RABEP1, RABEP2, RABEPK,
RABGAP1, RABGAP1L, RABGAP1L-DT, RABGEF1, RABGGTA, RABGGTB, RABIF, RABL2A, RABL2B, RABL3, RABL6, RAC1, RAC2, RAC3, RACGAP1, RACK1, RAD1, RAD17, RAD18, RAD21, RAD21-AS1, RAD21L1, RAD23A, RAD23B, RAD50,
RAD51, RAD51-AS1, RAD51AP1, RAD51AP2, RAD51B, RAD51C, RAD51D, RAD52, RAD54B, RAD54L, RAD9A, RAD9B, RADIL, RADX, RAE1, RAET1E, RAET1E-AS1, RAET1G, RAET1K, RAET1L, RAF1, RAG1, RAG2, RAI1, RAI14,
RAI2, RALA, RALB, RALBP1, RALGAPA1, RALGAPA1P1, RALGAPA2, RALGAPB, RALGDS, RALGPS1, RALGPS2, RALY, RALYL, RAMAC, RAMP1, RAMP2-AS1, RAN, RANBP1, RANBP10, RANBP17, RANBP2, RANBP3, RANBP3-DT, RANBP3L, RANBP6,
RANBP9, RANGAP1, RANGRF, RAP1A, RAP1B, RAP1GAP, RAP1GAP2-AS1, RAP1GDS1, RAP2A, RAP2B, RAP2C, RAP2C-AS1, RAPGEF1, RAPGEF2, RAPGEF3, RAPGEF4, RAPGEF5, RAPGEF6, RAPGEFL1, RAPH1, RARA, RARB, RARG, RARS1, RARS2,
RASA1, RASA2, RASA3, RASA4, RASAL1, RASAL2, RASAL2-AS1, RASD1, RASD2, RASGEF1A, RASGEF1B, RASGEF1C, RASGRF1, RASGRP1, RASGRP2, RASGRP3, RASGRP4, RASIP1, RASL10A, RASL10B, RASL11A, RASL12, RASSF1, RASSF1-AS1, RASSF10,
RASSF2, RASSF3, RASSF3-AS1, RASSF4, RASSF5, RASSF6, RASSF7, RASSF8, RASSF8-AS1, RAVER1, RAVER2, RB1, RB1-DT, RB1CC1, RBAK, RBAK-RBAKDN, RBBP4, RBBP5, RBBP6, RBBP7, RBBP8, RBBP8NL, RBBP9, RBCK1, RBFA,
RBFOX1, RBFOX2, RBIS, RBKS, RBL1, RBL2, RBM10, RBM11, RBM12, RBM12B, RBM12B-DT, RBM14, RBM14-RBM4, RBM15, RBM15-AS1, RBM15B, RBM17, RBM18, RBM19, RBM20, RBM22, RBM23, RBM24, RBM25, RBM26,
RBM26-AS1, RBM27, RBM27-POU4F3, RBM28, RBM3, RBM33, RBM33-DT, RBM34, RBM38, RBM39, RBM4, RBM41, RBM42, RBM43, RBM45, RBM47, RBM48, RBM4B, RBM5, RBM6, RBM7, RBM8A, RBMS1, RBMS2, RBMS3,
RBMX, RBMX2, RBMXL1, RBP4, RBP5, RBP7, RBPJ, RBPJL, RBPMS, RBPMS-AS1, RBPMS2, RBSN, RBX1, RC3H1, RC3H1-DT, RC3H2, RCAN1, RCAN2, RCAN2-DT, RCAN3, RCBTB1, RCBTB2, RCC1, RCC1L, RCC2,
RCC2-AS1, RCCD1, RCE1, RCHY1, RCL1, RCN1, RCN2, RCN3, RCOR1, RCOR2, RCOR3, RCSD1, RDH10, RDH10-AS1, RDH11, RDH13, RDH14, RDH5, RDM1, RDM1P5, RDX, RECQL, RECQL4, RECQL5, REDIC1,
REELD1, REEP1, REEP2, REEP3, REEP4, REEP5, REEP6, REG1B, REG4, REL, REL-DT, RELA, RELB, RELCH, RELL1, RELL2, RELN, RELT, REN, REPIN1, REPIN1-AS1, REPS1, REPS2, RER1, RERE,
RERG, RERGL, RESF1, RESP18, REST, RET, RETREG1, RETREG2, RETREG3, RETSAT, REV1, REV3L, REX1BD, REXO1, REXO2, REXO4, REXO5, RF02164, RFC1, RFC2, RFC3, RFC4, RFC5, RFESD, RFFL,
RFK, RFNG, RFPL2, RFPL4B, RFT1, RFTN1, RFWD3, RFX1, RFX2, RFX3, RFX4, RFX5, RFX5-AS1, RFX7, RFX8, RFXANK, RFXAP, RGCC, RGL1, RGL2, RGL3, RGMA, RGMB, RGMB-AS1, RGP1,
RGPD8, RGR, RGS10, RGS11, RGS12, RGS14, RGS16, RGS17, RGS19, RGS2, RGS20, RGS22, RGS3, RGS4, RGS5, RGS6, RGS8, RGS9, RGS9BP, RHAG, RHBDD1, RHBDD2, RHBDD3, RHBDF1, RHBDF2,
RHBDL1, RHBDL2, RHBG, RHCE, RHEB, RHEBL1, RHEX, RHNO1, RHOA, RHOB, RHOBTB1, RHOBTB2, RHOBTB2-AS1, RHOBTB3, RHOC, RHOD, RHOF, RHOG, RHOH, RHOQ, RHOT1, RHOT2, RHOV, RHOXF1P1, RHPN1,
RHPN1-AS1, RHPN2, RIBC1, RIBC2, RIC1, RIC8A, RIC8B, RICTOR, RIDA, RIF1, RIGI, RIIAD1, RILP, RILPL1, RILPL2, RIMKLB, RIMOC1, RIMS1, RIMS2, RIMS3, RIN1, RIN3, RING1, RINL, RINT1,
RIOK1, RIOK2, RIOK3, RIOX1, RIOX2, RIPK1, RIPK2, RIPK4, RIPOR1, RIPOR2, RIPOR3, RIPPLY3, RIT1, RITA1, RLF, RLIG1, RLIM, RMC1, RMDN1, RMDN2, RMDN3, RMI1, RMI2, RMND1, RMND5A,
RMND5B, RMP24, RMP64, RMRP, RMST, RN7SK, RN7SKP11, RN7SKP114, RN7SKP152, RN7SKP168, RN7SKP175, RN7SKP192, RN7SKP216, RN7SKP276, RN7SL1, RN7SL120P, RN7SL160P, RN7SL168P, RN7SL181P, RN7SL197P, RN7SL2, RN7SL209P, RN7SL211P, RN7SL223P, RN7SL228P,
RN7SL260P, RN7SL263P, RN7SL284P, RN7SL296P, RN7SL299P, RN7SL3, RN7SL30P, RN7SL32P, RN7SL346P, RN7SL369P, RN7SL381P, RN7SL382P, RN7SL41P, RN7SL443P, RN7SL444P, RN7SL45P, RN7SL472P, RN7SL473P, RN7SL493P, RN7SL521P, RN7SL525P, RN7SL569P, RN7SL592P, RN7SL633P, RN7SL653P,
RN7SL65P, RN7SL672P, RN7SL685P, RN7SL688P, RN7SL698P, RN7SL716P, RN7SL72P, RN7SL736P, RN7SL73P, RN7SL784P, RN7SL82P, RN7SL832P, RN7SL849P, RN7SL96P, RNA5S12, RNA5S17, RNA5SP112, RNA5SP132, RNA5SP142, RNA5SP146, RNA5SP152, RNA5SP155, RNA5SP158, RNA5SP162, RNA5SP174,
RNA5SP18, RNA5SP19, RNA5SP190, RNA5SP204, RNA5SP205, RNA5SP207, RNA5SP21, RNA5SP230, RNA5SP234, RNA5SP237, RNA5SP242, RNA5SP243, RNA5SP245, RNA5SP249, RNA5SP273, RNA5SP276, RNA5SP280, RNA5SP283, RNA5SP323, RNA5SP351, RNA5SP382, RNA5SP406, RNA5SP442, RNA5SP456, RNA5SP463,
RNA5SP478, RNA5SP490, RNA5SP55, RNA5SP60, RNA5SP74, RNA5SP76, RNA5SP85, RNA5SP86, RNA5SP89, RNASE11, RNASE4, RNASEH1, RNASEH1-DT, RNASEH2A, RNASEH2B, RNASEH2C, RNASEK, RNASEK-C17orf49, RNASEL, RNASET2, RND1, RND2, RND3, RNF10, RNF103,
RNF103-CHMP3, RNF11, RNF111, RNF112, RNF113A, RNF114, RNF115, RNF121, RNF122, RNF123, RNF126, RNF13, RNF130, RNF135, RNF138, RNF138P2, RNF139, RNF139-DT, RNF14, RNF141, RNF144A, RNF144B, RNF145, RNF146, RNF149,
RNF14P2, RNF150, RNF151, RNF152, RNF157, RNF157-AS1, RNF166, RNF167, RNF168, RNF169, RNF170, RNF180, RNF181, RNF182, RNF183, RNF185, RNF187, RNF19A, RNF19B, RNF2, RNF20, RNF207, RNF208, RNF212B, RNF213,
RNF213-AS1, RNF214, RNF215, RNF216, RNF216P1, RNF217, RNF217-AS1, RNF220, RNF222, RNF223, RNF224, RNF225, RNF227, RNF24, RNF25, RNF26, RNF31, RNF32, RNF32-DT, RNF34, RNF38, RNF4, RNF40, RNF41, RNF43,
RNF44, RNF5, RNF6, RNF7, RNF8, RNFT1, RNFT1-DT, RNFT2, RNGTT, RNH1, RNLS, RNMT, RNPC3, RNPC3-DT, RNPEP, RNPEPL1, RNPS1, RNU1-1, RNU1-103P, RNU1-108P, RNU1-123P, RNU1-134P, RNU1-148P, RNU1-18P, RNU1-2,
RNU1-32P, RNU1-38P, RNU1-5P, RNU1-8P, RNU1-94P, RNU11, RNU12, RNU2-17P, RNU2-2, RNU2-37P, RNU2-55P, RNU2-63P, RNU4-1, RNU4-13P, RNU4-15P, RNU4-2, RNU4-39P, RNU4-60P, RNU4-65P, RNU4ATAC, RNU5A-1, RNU5B-1, RNU5E-1, RNU5E-10P, RNU5E-4P,
RNU5E-6P, RNU5F-1, RNU5F-7P, RNU6-1, RNU6-1046P, RNU6-1055P, RNU6-106P, RNU6-1082P, RNU6-1095P, RNU6-1103P, RNU6-1105P, RNU6-1119P, RNU6-1122P, RNU6-1128P, RNU6-1160P, RNU6-1177P, RNU6-117P, RNU6-1215P, RNU6-1236P, RNU6-1276P, RNU6-1294P, RNU6-1299P, RNU6-1306P, RNU6-1309P, RNU6-1330P,
RNU6-179P, RNU6-197P, RNU6-2, RNU6-221P, RNU6-263P, RNU6-270P, RNU6-274P, RNU6-288P, RNU6-29P, RNU6-339P, RNU6-400P, RNU6-406P, RNU6-411P, RNU6-431P, RNU6-433P, RNU6-450P, RNU6-460P, RNU6-470P, RNU6-481P, RNU6-557P, RNU6-559P, RNU6-563P, RNU6-616P, RNU6-678P, RNU6-7,
RNU6-709P, RNU6-724P, RNU6-730P, RNU6-731P, RNU6-743P, RNU6-746P, RNU6-775P, RNU6-781P, RNU6-8, RNU6-813P, RNU6-821P, RNU6-826P, RNU6-841P, RNU6-881P, RNU6-883P, RNU6-898P, RNU6-89P, RNU6-9, RNU6-925P, RNU6-92P, RNU6-951P, RNU6-993P, RNU6ATAC, RNU6ATAC11P, RNU6ATAC19P,
RNU6ATAC32P, RNU7-1, RNU7-140P, RNU7-194P, RNU7-195P, RNU7-26P, RNU7-27P, RNU7-54P, RNU7-55P, RNU7-61P, RNVU1-14, RNVU1-15, RNVU1-18, RNVU1-19, RNVU1-2, RNVU1-21, RNVU1-22, RNVU1-24, RNVU1-26, RNVU1-27, RNVU1-28, RNVU1-2A, RNVU1-3, RNVU1-31, RNVU1-32,
RNVU1-34, RNVU1-4, RNVU1-6, RNY1, RNY3, RNY3P11, RNY4, RNY4P25, RNY4P9, RO60, ROBO1, ROBO2, ROBO3, ROCK1, ROCK1P1, ROCK2, ROGDI, ROM1, ROMO1, ROPN1B, ROPN1L, ROR1, ROR2, RORA, RORA-AS1,
RORB, RORC, ROSSALIND, RP2, RP9, RP9P, RPA1, RPA2, RPA3, RPAIN, RPAP1, RPAP2, RPAP3, RPE, RPE65, RPF1, RPF2, RPGR, RPGRIP1, RPGRIP1L, RPH3A, RPH3AL, RPIA, RPL10, RPL10A,
RPL10P15, RPL10P17, RPL11, RPL12, RPL12P22, RPL12P37, RPL13, RPL13A, RPL13AP19, RPL13P5, RPL14, RPL15, RPL17, RPL17-C18orf32, RPL17P41, RPL17P43, RPL17P9, RPL18, RPL18A, RPL18AP2, RPL18AP4, RPL19, RPL21, RPL21P1, RPL21P25,
RPL21P40, RPL22, RPL22L1, RPL23, RPL23A, RPL23AP10, RPL23AP15, RPL23AP21, RPL23AP5, RPL23AP7, RPL23AP79, RPL23AP8, RPL23AP82, RPL23AP89, RPL24, RPL26, RPL26L1, RPL26L1-AS1, RPL26P23, RPL26P26, RPL26P8, RPL27, RPL27A, RPL28, RPL29,
RPL29P34, RPL3, RPL30, RPL30P9, RPL31, RPL31P56, RPL32, RPL32P22, RPL32P27, RPL32P3, RPL32P30, RPL34, RPL34-DT, RPL34P22, RPL35, RPL35A, RPL35P5, RPL36, RPL36A, RPL36A-HNRNPH2, RPL36AL, RPL36AP11, RPL36AP21, RPL36AP34, RPL36P12,
RPL36P15, RPL37, RPL37A, RPL37A-DT, RPL38, RPL39, RPL39L, RPL3L, RPL4, RPL41, RPL5, RPL5P24, RPL5P30, RPL5P7, RPL6, RPL7, RPL7A, RPL7AP26, RPL7AP37, RPL7AP38, RPL7AP56, RPL7AP8, RPL7L1, RPL7P13, RPL7P17,
RPL7P19, RPL7P25, RPL8, RPL9, RPL9P18, RPL9P3, RPLP0, RPLP0P12, RPLP0P2, RPLP1, RPLP2, RPN1, RPN2, RPP14, RPP21, RPP25L, RPP30, RPP38, RPP38-DT, RPP40, RPPH1, RPRD1A, RPRD1B, RPRD2, RPRM,
RPRML, RPS10, RPS10-NUDT3, RPS11, RPS12, RPS12P17, RPS12P18, RPS12P25, RPS12P28, RPS12P31, RPS13, RPS14, RPS14P6, RPS15, RPS15A, RPS15AP11, RPS15AP22, RPS15AP23, RPS15P9, RPS16, RPS16P2, RPS17, RPS17P11, RPS18, RPS18P3,
RPS19, RPS19BP1, RPS2, RPS20, RPS20P28, RPS20P29, RPS20P33, RPS21, RPS21-DT, RPS23, RPS24, RPS25, RPS26, RPS26P19, RPS27, RPS27A, RPS27AP4, RPS27L, RPS27P26, RPS27P30, RPS28, RPS28P8, RPS29, RPS29P14, RPS2P36,
RPS2P46, RPS2P6, RPS3, RPS3A, RPS3P5, RPS4X, RPS4XP16, RPS5, RPS5P5, RPS6, RPS6KA1, RPS6KA2, RPS6KA3, RPS6KA4, RPS6KA5, RPS6KB1, RPS6KB2, RPS6KC1, RPS6KL1, RPS7, RPS8, RPS9, RPSA, RPSAP31, RPSAP62,
RPSAP64, RPTOR, RPUSD1, RPUSD2, RPUSD3, RPUSD4, RRAD, RRAGA, RRAGB, RRAGC, RRAGC-DT, RRAGD, RRAS, RRAS2, RRBP1, RREB1, RRM1, RRM2, RRM2B, RRM2P2, RRN3, RRP1, RRP12, RRP15, RRP1B,
RRP36, RRP7A, RRP7BP, RRP8, RRP9, RRS1, RRS1-DT, RSAD1, RSAD2, RSBN1, RSBN1L, RSF1, RSL1D1, RSL24D1, RSPH1, RSPH1-DT, RSPH14, RSPH3, RSPH4A, RSPO2, RSPO3, RSPRY1, RSRC1, RSRC2, RSRP1,
RSU1, RTBDN, RTBDN-AS1, RTCA, RTCB, RTEL1, RTEL1-TNFRSF6B, RTF1, RTF2, RTKN, RTKN2, RTL10, RTL5, RTL6, RTL8A, RTL8B, RTL8C, RTL9, RTN1, RTN2, RTN3, RTN4, RTN4IP1, RTN4R, RTN4RL1,
RTN4RL2, RTP5, RTRAF, RTTN, RUBCN, RUFY1, RUFY2, RUFY3, RUFY4, RUMY1, RUMY2, RUNDC1, RUNDC3A, RUNDC3B, RUNX1T1, RUNX2, RUNX3, RUSC1, RUSC1-AS1, RUSC2, RUSF1, RUSF1-DT, RUVBL1, RUVBL1-AS1, RUVBL2,
RWDD1, RWDD2A, RWDD2B, RWDD3, RWDD3-DT, RWDD4, RXFP1, RXFP3, RXFP4, RXRA, RXRB, RXYLT1, RYK, RYR1, RYR2, RYR3, RYR3-DT, S100A1, S100A10, S100A11, S100A13, S100A14, S100A16, S100A2, S100A3,
S100A4, S100A6, S100A8, S100A9, S100P, S100PBP, S100Z, S1PR1, S1PR2, S1PR4, S1PR5, SAAL1, SAC3D1, SACK1A, SACK1B, SACK1D, SACK1E, SACK1F, SACK1G, SACK1H, SACM1L, SACS, SAE1, SAFB, SAFB2,
SAGE1, SALL1, SALL2, SALL4, SAMD10, SAMD11, SAMD12, SAMD13, SAMD14, SAMD15, SAMD4A, SAMD4B, SAMD5, SAMD8, SAMHD1, SAMM50, SAMMSON, SAMSN1, SAMSN1-AS1, SAMTOR, SANBR, SAP130, SAP18, SAP25, SAP30,
SAP30-DT, SAP30BP, SAP30L, SAP30L-AS1, SAPCD1, SAPCD2, SAR1A, SAR1B, SARAF, SARDH, SARM1, SARNP, SARS1, SARS2, SART1, SART3, SASS6, SAT1, SAT1-DT, SAT2, SATB1, SATB2, SATB2-AS1, SATL1, SAV1,
SAXO1, SAXO2, SAXO3, SAXO4, SAXO5, SAXO6, SAYSD1, SBDS, SBDSP1, SBF1, SBF2, SBF2-AS1, SBK1, SBK2, SBK3, SBNO1, SBNO1-AS1, SBNO2, SBSPON, SC5D, SCAANT1, SCAF1, SCAF11, SCAF4, SCAF8,
SCAI, SCAMP1, SCAMP1-AS1, SCAMP2, SCAMP3, SCAMP4, SCAMP5, SCAND1, SCAND3, SCAND3-AS1, SCAP, SCAPER, SCARA3, SCARA5, SCARB1, SCARB2, SCARF2, SCARNA13, SCARNA16, SCARNA17, SCARNA2, SCCPDH, SCD, SCD5, SCFD1,
SCFD2, SCG2, SCG3, SCG5, SCGB1C1, SCGB1C2, SCGB1D2, SCGB1D5P, SCGB2A2, SCGN, SCHIP1, SCHLAP1, SCIN, SCIRT, SCLT1, SCLY, SCMH1, SCMH1-DT, SCML1, SCML2, SCN1A, SCN1B, SCN2A, SCN3A, SCN3B,
SCN4A, SCN4B, SCN5A, SCN7A, SCN8A, SCN9A, SCNN1A, SCNN1B, SCNN1D, SCNN1G, SCO1, SCO2, SCOC, SCP2, SCPEP1, SCRIB, SCRN1, SCRN2, SCRN3, SCRT1, SCRT2, SCTR-AS1, SCUBE1, SCUBE2, SCUBE3,
SCX, SCYL1, SCYL2, SCYL3, SDAD1, SDAD1P1, SDAD1P3, SDC1, SDC2, SDC3, SDC4, SDCBP, SDCBP2, SDCBP2-AS1, SDCCAG8, SDE2, SDF2, SDF2L1, SDF4, SDHA, SDHAF1, SDHAF2, SDHAF3, SDHAF4, SDHAP1,
SDHAP2, SDHAP3, SDHAP4, SDHB, SDHC, SDHD, SDK1, SDK2, SDR16C5, SDR16C6P, SDR39U1, SDR42E2, SDSL, SEC11A, SEC11C, SEC13, SEC14L1, SEC14L2, SEC14L4, SEC14L5, SEC14L6, SEC16A, SEC1P, SEC22A, SEC22B,
SEC22C, SEC23A, SEC23A-AS1, SEC23B, SEC23IP, SEC24A, SEC24B, SEC24B-AS1, SEC24C, SEC24D, SEC31A, SEC31B, SEC61A1, SEC61A2, SEC61B, SEC61G, SEC61G-DT, SEC62, SEC63, SECISBP2, SECISBP2L, SECTM1, SEH1L, SEL1L, SEL1L2,
SEL1L3, SELENBP1, SELENOF, SELENOH, SELENOI, SELENOK, SELENOM, SELENON, SELENOO, SELENOOLP, SELENOP, SELENOS, SELENOT, SELENOW, SELL, SELPLG, SEM1, SEMA3A, SEMA3B, SEMA3C, SEMA3D, SEMA3E, SEMA3F, SEMA3F-AS1, SEMA3G,
SEMA4A, SEMA4B, SEMA4C, SEMA4D, SEMA4F, SEMA4G, SEMA5B, SEMA6A, SEMA6A-AS2, SEMA6B, SEMA6C, SEMA6D, SEMA7A, SENP1, SENP2, SENP3, SENP5, SENP6, SENP7, SENP8, SEPHS1, SEPHS1P6, SEPSECS, SEPTIN1, SEPTIN10,
SEPTIN11, SEPTIN12, SEPTIN2, SEPTIN4, SEPTIN4-AS1, SEPTIN5, SEPTIN7, SEPTIN7-DT, SEPTIN7P11, SEPTIN7P13, SEPTIN7P2, SEPTIN7P9, SEPTIN8, SEPTIN9, SEPTIN9-DT, SERAC1, SERBP1, SERF2, SERGEF, SERHL, SERHL2, SERINC1, SERINC2, SERINC3, SERINC4,
SERINC5, SERP1, SERPINA1, SERPINA10, SERPINA5, SERPINA6, SERPINB1, SERPINB5, SERPINB6, SERPINB8, SERPINB9, SERPINE1, SERPINE2, SERPINF1, SERPINH1, SERPINI1, SERTAD1, SERTAD2, SERTAD3, SERTAD3-AS1, SERTAD4, SESN1, SESN2, SESN3, SESTD1,
SET, SETBP1, SETD1A, SETD1B, SETD2, SETD3, SETD4, SETD5, SETD6, SETD9, SETDB1, SETDB2, SETMAR, SETX, SEZ6, SEZ6L, SEZ6L2, SF1, SF3A1, SF3A2, SF3A3, SF3B1, SF3B2, SF3B3, SF3B4,
SF3B5, SF3B6, SFI1, SFMBT1, SFMBT2, SFN, SFPQ, SFR1, SFRP4, SFSWAP, SFT2D1, SFT2D2, SFT2D3, SFTA2, SFTPA2, SFTPB, SFTPD, SFXN1, SFXN2, SFXN3, SFXN4, SFXN5, SGCA, SGCB, SGCE,
SGCZ, SGF29, SGK1, SGK2, SGK3, SGMS1, SGMS2, SGO1, SGO2, SGPL1, SGPP1, SGPP2, SGSH, SGSM1, SGSM2, SGSM3, SGTA, SGTB, SH2B1, SH2B2, SH2B3, SH2D2A, SH2D3A, SH2D3C, SH2D4A,
SH2D5, SH2D6, SH2D7, SH3BGR, SH3BGRL, SH3BGRL2, SH3BGRL3, SH3BP1, SH3BP2, SH3BP4, SH3BP5, SH3BP5L, SH3D19, SH3GL1, SH3GL3, SH3GLB1, SH3GLB2, SH3PXD2A, SH3PXD2B, SH3RF1, SH3RF2, SH3RF3, SH3TC1, SH3TC2, SH3YL1,
SHANK1, SHANK2, SHARPIN, SHB, SHBG, SHC1, SHC2, SHC3, SHC4, SHCBP1, SHCBP1L, SHD, SHF, SHFL, SHH, SHISA2, SHISA5, SHISA9, SHKBP1, SHLD1, SHLD2, SHLD3, SHMT1, SHMT2, SHOC1,
SHOC2, SHOX2, SHPK, SHPRH, SHQ1, SHROOM1, SHROOM2, SHROOM3, SHROOM4, SHTN1, SIAE, SIAH1, SIAH2, SIDT1, SIDT2, SIGIRR, SIGLEC12, SIGLEC15, SIGMAR1, SIK2, SIK3, SIKE1, SIL1, SIM1, SIM2,
SIMC1, SIN3A, SIN3B, SINHCAF, SIPA1, SIPA1L1, SIPA1L1-AS1, SIPA1L2, SIPA1L3, SIRAL1, SIRAL2, SIRLNT, SIRPA, SIRT1, SIRT2, SIRT3, SIRT4, SIRT5, SIRT6, SIRT7, SIVA1, SIX1, SIX2, SIX3, SIX3-AS1,
SIX4, SIX5, SKA1, SKA2, SKA3, SKAP2, SKI, SKIC2, SKIC3, SKIC8, SKIDA1, SKIL, SKOR1-AS1, SKP1, SKP2, SLA, SLAIN1, SLAIN2, SLAMF8, SLBP, SLC10A3, SLC10A7, SLC11A1, SLC11A2, SLC12A1,
SLC12A2, SLC12A2-DT, SLC12A4, SLC12A5, SLC12A5-AS1, SLC12A6, SLC12A7, SLC12A8, SLC12A9, SLC12A9-AS1, SLC13A3, SLC13A4, SLC13A5, SLC14A2, SLC15A2, SLC15A3, SLC15A4, SLC16A1, SLC16A10, SLC16A11, SLC16A12, SLC16A13, SLC16A2, SLC16A3, SLC16A5,
SLC16A6, SLC16A7, SLC16A9, SLC17A5, SLC17A6, SLC17A9, SLC18B1, SLC19A1, SLC19A2, SLC1A2, SLC1A2-AS2, SLC1A3, SLC1A4, SLC1A5, SLC1A6, SLC20A1, SLC20A2, SLC22A11, SLC22A14, SLC22A15, SLC22A16, SLC22A17, SLC22A20P, SLC22A23, SLC22A3,
SLC22A4, SLC22A5, SLC22A8, SLC23A1, SLC23A2, SLC24A1, SLC24A3, SLC24A4, SLC25A1, SLC25A10, SLC25A11, SLC25A12, SLC25A13, SLC25A14, SLC25A15, SLC25A16, SLC25A17, SLC25A18, SLC25A19, SLC25A20, SLC25A21, SLC25A22, SLC25A23, SLC25A24, SLC25A25,
SLC25A26, SLC25A27, SLC25A28, SLC25A29, SLC25A3, SLC25A30, SLC25A31, SLC25A32, SLC25A33, SLC25A34, SLC25A35, SLC25A36, SLC25A37, SLC25A38, SLC25A39, SLC25A39P2, SLC25A4, SLC25A40, SLC25A42, SLC25A44, SLC25A45, SLC25A46, SLC25A48, SLC25A5, SLC25A5-AS1,
SLC25A51, SLC25A51P4, SLC25A53, SLC25A6, SLC26A1, SLC26A11, SLC26A2, SLC26A4, SLC26A5, SLC26A6, SLC26A8, SLC26A9, SLC27A1, SLC27A2, SLC27A3, SLC27A4, SLC27A5, SLC27A6, SLC28A2-AS1, SLC29A1, SLC29A2, SLC29A3, SLC29A4, SLC2A1, SLC2A1-DT,
SLC2A10, SLC2A11, SLC2A13, SLC2A3, SLC2A4, SLC2A4RG, SLC2A6, SLC2A8, SLC2A9, SLC2A9-AS1, SLC30A1, SLC30A10, SLC30A2, SLC30A3, SLC30A4, SLC30A5, SLC30A6, SLC30A6-DT, SLC30A7, SLC30A9, SLC31A1, SLC31A2, SLC33A1, SLC33A2, SLC35A1,
SLC35A2, SLC35A3, SLC35A4, SLC35A5, SLC35B1, SLC35B2, SLC35B3, SLC35B4, SLC35C1, SLC35D1, SLC35D2, SLC35D3, SLC35D4, SLC35E1, SLC35E2B, SLC35E3, SLC35E4, SLC35F1, SLC35F2, SLC35F3, SLC35F5, SLC35F6, SLC35G1, SLC35G2, SLC35H1,
SLC36A1, SLC36A3, SLC36A4, SLC37A1, SLC37A2, SLC37A3, SLC37A4, SLC38A1, SLC38A10, SLC38A11, SLC38A12, SLC38A2, SLC38A2-AS1, SLC38A3, SLC38A4, SLC38A4-AS1, SLC38A5, SLC38A6, SLC38A7, SLC38A9, SLC39A1, SLC39A10, SLC39A11, SLC39A13, SLC39A13-AS1,
SLC39A14, SLC39A2, SLC39A3, SLC39A4, SLC39A6, SLC39A7, SLC39A8, SLC39A9, SLC3A2, SLC40A1, SLC41A1, SLC41A2, SLC41A3, SLC41A3-AS1, SLC43A1, SLC43A2, SLC43A3, SLC44A1, SLC44A2, SLC44A3, SLC44A3-AS1, SLC44A4, SLC45A1, SLC45A3, SLC45A4,
SLC46A1, SLC46A2, SLC46A3, SLC47A2, SLC48A1, SLC49A3, SLC49A4, SLC4A1, SLC4A10, SLC4A11, SLC4A1AP, SLC4A2, SLC4A3, SLC4A5, SLC4A7, SLC4A8, SLC4A8-AS1, SLC4A9, SLC50A1, SLC52A1, SLC52A2, SLC52A3, SLC5A1, SLC5A10, SLC5A3,
SLC5A4-AS1, SLC5A6, SLC60A1, SLC60A2, SLC60A2-DT, SLC61A1, SLC66A1, SLC66A1LP, SLC66A2, SLC66A3, SLC67A1, SLC67A2, SLC68A1, SLC6A1, SLC6A1-AS1, SLC6A12, SLC6A14, SLC6A15, SLC6A16, SLC6A2, SLC6A4, SLC6A5, SLC6A6, SLC6A8, SLC6A9,
SLC71A1, SLC71A2, SLC71A3P, SLC75A1, SLC7A1, SLC7A11, SLC7A2, SLC7A2-IT1, SLC7A4, SLC7A5, SLC7A5P1, SLC7A6, SLC7A6OS, SLC7A7, SLC7A8, SLC8A2, SLC8B1, SLC9A1, SLC9A2, SLC9A3, SLC9A3-OT1, SLC9A4, SLC9A5, SLC9A6, SLC9A7,
SLC9A8, SLC9B1, SLC9B2, SLC9C1, SLC9C2, SLC9D1, SLCO1A2, SLCO2A1, SLCO2B1, SLCO3A1, SLCO4A1, SLCO4A1-AS1, SLCO4C1, SLCO5A1, SLCO5A1-AS1, SLEAR, SLF1, SLF2, SLFN12L, SLFN13, SLFN5, SLFNL1, SLIRP, SLIRP-OT1, SLIT1,
SLIT2, SLIT2-IT1, SLITRK3, SLITRK4, SLITRK5, SLITRK6, SLK, SLMAP, SLPI, SLTM, SLU7, SLURP1, SLX4, SLX4IP, SLX9, SMAD1, SMAD2, SMAD3, SMAD3-AS1, SMAD4, SMAD5, SMAD6, SMAD7, SMAGP, SMAP1,
SMAP2, SMARCA2, SMARCA4, SMARCA5, SMARCAD1, SMARCAD1-DT, SMARCAL1, SMARCB1, SMARCC1, SMARCC2, SMARCD1, SMARCD2, SMARCD3, SMARCE1, SMC1A, SMC1B, SMC2, SMC3, SMC4, SMC5, SMC6, SMCHD1, SMCO4, SMCR8, SMDT1,
SMG1, SMG1P1, SMG1P3, SMG1P5, SMG5, SMG6, SMG7, SMG7-AS1, SMG8, SMG9, SMIM1, SMIM10, SMIM10L1, SMIM10L2A, SMIM10L2B, SMIM12, SMIM13, SMIM14, SMIM14-DT, SMIM15, SMIM19, SMIM2-AS1, SMIM20, SMIM22, SMIM24,
SMIM26, SMIM28, SMIM29, SMIM29-AS1, SMIM30, SMIM35, SMIM36, SMIM47, SMIM5, SMIM7, SMKR1, SMNDC1, SMO, SMOC1, SMOX, SMPD1, SMPD2, SMPD3, SMPD4, SMPD4BP, SMPD4P1, SMPDL3A, SMPDL3B, SMS, SMTN,
SMTNL2, SMU1, SMUG1, SMURF1, SMURF2, SMYD2, SMYD3, SMYD4, SMYD5, SNAI1, SNAI2, SNAI3, SNAI3-AS1, SNAP23, SNAP23P1, SNAP25, SNAP25-AS1, SNAP29, SNAP47, SNAPC1, SNAPC2, SNAPC3, SNAPC4, SNAPC5, SNAPIN,
SNCAIP, SNCAIP-AS3, SNCB, SNCG, SND1, SNED1, SNF8, SNHG1, SNHG10, SNHG11, SNHG12, SNHG15, SNHG16, SNHG17, SNHG18, SNHG19, SNHG20, SNHG21, SNHG25, SNHG26, SNHG28, SNHG29, SNHG3, SNHG31, SNHG32,
SNHG33, SNHG35, SNHG4, SNHG5, SNHG7, SNHG8, SNIP1, SNN, SNORA10, SNORA11F, SNORA13, SNORA14B, SNORA16A, SNORA17A, SNORA17B, SNORA21, SNORA24, SNORA24B, SNORA26, SNORA30, SNORA38, SNORA44, SNORA48, SNORA50C, SNORA51,
SNORA57, SNORA61, SNORA62, SNORA64, SNORA67, SNORA71D, SNORA71E, SNORA73A, SNORA73B, SNORA74B, SNORA74C-1, SNORA78, SNORA7A, SNORA80D, SNORA84, SNORA9, SNORC, SNORD101, SNORD104, SNORD110, SNORD115-10, SNORD116-7, SNORD118, SNORD12, SNORD12B,
SNORD12C, SNORD13, SNORD13P3, SNORD15A, SNORD19, SNORD1C, SNORD2, SNORD24, SNORD25, SNORD26, SNORD27, SNORD28, SNORD32A, SNORD33, SNORD34, SNORD35A, SNORD35B, SNORD37, SNORD38A, SNORD38B, SNORD3D, SNORD3J, SNORD3P1, SNORD42A, SNORD42B,
SNORD43, SNORD45A, SNORD45C, SNORD46, SNORD48, SNORD49A, SNORD4A, SNORD4B, SNORD50B, SNORD52, SNORD54, SNORD55, SNORD56, SNORD57, SNORD58A, SNORD58B, SNORD59A, SNORD60, SNORD83B, SNORD84, SNORD86, SNORD88C, SNORD94, SNORD95, SNORD96A,
SNPH, SNRK, SNRNP200, SNRNP25, SNRNP27, SNRNP35, SNRNP40, SNRNP48, SNRNP70, SNRPA, SNRPA1, SNRPA1-DT, SNRPB, SNRPB2, SNRPC, SNRPD1, SNRPD2, SNRPD3, SNRPE, SNRPF, SNRPF-DT, SNRPG, SNRPN, SNTA1, SNTB1,
SNTB2, SNTG1, SNTG2, SNTG2-AS1, SNU13, SNUPN, SNURF, SNW1, SNX1, SNX10, SNX10-AS1, SNX11, SNX12, SNX13, SNX14, SNX15, SNX16, SNX17, SNX18, SNX19, SNX2, SNX21, SNX22, SNX24, SNX25,
SNX25P1, SNX27, SNX29, SNX3, SNX30, SNX30-DT, SNX31, SNX33, SNX4, SNX5, SNX6, SNX7, SNX8, SNX9, SOAT1, SOBP, SOCS1, SOCS2, SOCS2-AS1, SOCS3, SOCS3-DT, SOCS4, SOCS5, SOCS7, SOD1,
SOD2, SOD3, SOFU1, SOHLH2, SON, SORBS1, SORBS2, SORBS2-AS1, SORBS3, SORCS1, SORCS2, SORD, SORL1, SORT1, SOS1, SOS2, SOSTDC1, SOWAHA, SOWAHB, SOWAHC, SOWAHD, SOX1, SOX10, SOX11, SOX12,
SOX13, SOX14, SOX18, SOX2, SOX2-OT, SOX30, SOX5, SOX6, SOX7-AS1, SOX8, SOX9, SOX9-AS1, SP1, SP100, SP110, SP140L, SP2, SP3, SP4, SP5, SP6, SP7, SP8, SP9, SPA17,
SPACA5, SPACA6, SPACA6-AS1, SPACA9, SPAG1, SPAG16, SPAG17, SPAG4, SPAG5, SPAG7, SPAG8, SPAG9, SPARC, SPARCL1, SPART, SPART-AS1, SPAST, SPATA1, SPATA13, SPATA17, SPATA2, SPATA20, SPATA24, SPATA2L, SPATA33,
SPATA4, SPATA41, SPATA6, SPATA6L, SPATA7, SPATA9, SPATC1L, SPATS2, SPATS2L, SPC24, SPC25, SPCS1, SPCS2, SPCS3, SPCS3-AS1, SPDEF, SPDL1, SPDYA, SPECC1, SPECC1-DT, SPECC1L, SPECC1L-ADORA2A, SPEF1, SPEF2, SPEG,
SPEM3, SPEN, SPEN-AS1, SPESP1, SPG11, SPG21, SPHK1, SPHK2, SPI1, SPICE1, SPIDR, SPIN1, SPIN2B, SPIN3, SPIN4, SPINDOC, SPINK2, SPINK4, SPINK7, SPINT1, SPINT2, SPIRE1, SPIRE2, SPMAP2, SPMAP2L,
SPMIP1, SPMIP4, SPMIP5, SPMIP6, SPMIP8, SPN, SPNS1, SPNS2, SPNS3, SPO11, SPOCD1, SPOCK1, SPOCK2, SPOCK3, SPON2, SPOP, SPOPL, SPOUT1, SPPL2A, SPPL2B, SPPL3, SPR, SPRED1, SPRED2, SPRED3,
SPRING1, SPRTN, SPRY1, SPRY2, SPRY3, SPRY4, SPRYD3, SPRYD4, SPRYD7, SPSB1, SPSB3, SPSB4, SPTA1, SPTAN1, SPTB, SPTBN1, SPTBN2, SPTBN4, SPTBN5, SPTLC1, SPTLC2, SPTLC3, SPTSSA, SPTSSB, SPTY2D1,
SQLE, SQLE-DT, SQOR, SQSTM1, SRA1, SRARP, SRBD1, SRC, SRCAP, SRCAP-AS1, SRCIN1, SRD5A1, SRD5A3, SRD5A3-AS1, SREBF1, SREBF2, SREK1, SREK1IP1, SRF, SRFBP1, SRGAP1, SRGAP2, SRGAP2B, SRGAP2C, SRGAP3,
SRGAP3-AS2, SRGN, SRI, SRM, SRP14, SRP14-DT, SRP14P2, SRP19, SRP54, SRP68, SRP72, SRP72P2, SRP9, SRPK1, SRPK2, SRPK2P1, SRPK3, SRPRA, SRPRB, SRR, SRRD, SRRM1, SRRM2, SRRM2-AS1, SRRM3,
SRRM5, SRRT, SRSF1, SRSF10, SRSF11, SRSF12, SRSF2, SRSF3, SRSF4, SRSF5, SRSF6, SRSF7, SRSF8, SRSF9, SRXN1, SS18, SS18L1, SS18L2, SSB, SSBL5P, SSBP1, SSBP2, SSBP3, SSBP3P3, SSBP3P4,
SSBP3P5, SSBP4, SSC4D, SSC5D, SSH1, SSH2, SSH3, SSNA1, SSPN, SSPOP, SSR1, SSR2, SSR3, SSR4, SSR4P1, SSRP1, SSTR2, SSTR5, SSTR5-AS1, SSU72, SSU72-AS1, SSUH2, SSX2IP, ST13, ST13P17,
ST14, ST18, ST20, ST20-MTHFS, ST3GAL1, ST3GAL2, ST3GAL3, ST3GAL4, ST3GAL5, ST3GAL6, ST6GAL1, ST6GAL2, ST6GALNAC1, ST6GALNAC2, ST6GALNAC3, ST6GALNAC4, ST6GALNAC5, ST6GALNAC6, ST7-AS1, ST7-OT4, ST7L, ST8SIA1, ST8SIA4, ST8SIA6, ST8SIA6-AS1
